Organism: Homo sapiens
Source: TransmiR v3, ChIP-seq

Level 1: binding at a predicted promoter (29):
- hsa-let-7a-3
- hsa-let-7b
- hsa-mir-10396a
- hsa-mir-10a
- hsa-mir-12136
- hsa-mir-1256
- hsa-mir-1302-10
- hsa-mir-1302-11
- hsa-mir-1302-2
- hsa-mir-1302-3
- hsa-mir-1302-9
- hsa-mir-3129
- hsa-mir-3619
- hsa-mir-3648-2
- hsa-mir-4635
- hsa-mir-4708
- hsa-mir-4763
- hsa-mir-4796
- hsa-mir-4802
- hsa-mir-5087
- hsa-mir-5093
- hsa-mir-5187
- hsa-mir-568
- hsa-mir-582
- hsa-mir-6072
- hsa-mir-6510
- hsa-mir-6740
- hsa-mir-6863
- hsa-mir-8059

Level 2: binding at a promoter supported by high-throughput data (6):
- hsa-mir-194-1
- hsa-mir-215
- hsa-mir-3646
- hsa-mir-4506
- hsa-mir-615
- hsa-mir-6866

Transcription factor: CDX2 (caudal type homeobox 2)
